Disease: Euthyroid Sick Syndromes
Species: Homo sapiens
Database: DisGeNET, all sources
UMLS: C0015190
Class: Disease or Syndrome

Score 0.1 to 0.3 (2):
ATP2A2, HMBS

Score below 0.1, mostly text-mined (7):
- DIO1 (iodothyronine deiodinase 1)
- DIO2 (iodothyronine deiodinase 2)
- SERPINA7 (serpin family A member 7)
- DIDO1 (death inducer-obliterator 1)
- MTDH (metadherin)
- SLC16A10 (solute carrier family 16 member 10)
- BTBD8 (BTB domain containing 8)
